Organism: Mus musculus (genes given as human orthologs)
Source: Harmonizome dataset Allen Brain Atlas Adult Mouse Brain Tissue Gene Expression Profiles
Set type: tissue
Association: gene-tissue associations by differential expression of gene across tissues
Measurement: gene expression by in situ hybridization

High expression (14):
EPS8L1 FGFR4 CCDC34 OR2T6 NDUFB10 PCNX3 P2RY14 OR10J5 SLC35B4 CHP1 NFE2L2 APLP1 ATP6V0B AR

Low expression (154):
GNAT2 SLC10A2 SRPX EIF4EBP1 RCN3 LCN2 OPN1LW PSMB8 MSR1 CCN1 CCIN IL17B POLR2D RNASE13 ARG2 LRRC40 NECAP2 FIGLA UGT2A1 PGLS SLCO1A2 WNT2 MANSC4 SLC22A1 C3AR1
GLI3 SPINDOC OR4K2 NAA35 OIP5 ANPEP SPINK1 TOP2B ACTL9 P2RX1 CATSPERG C10orf53 LSM11 PRRT4 OR2T1 SLMAP TMEM164 AGBL3 ANG LCN8 PTGES3L GDF2 HSD17B6 DSG1 PTK2
SPINT1 PRDM1 SLC12A1 C1orf185 SEC22A BANP IL38 IFITM3 ARSI A3GALT2 ZC3H10 RNASE12 CLDN18 HAS2 LGR6 SSTR1 EFNA2 KLK12 RUNX2 CCDC17 PLA2G3 SLC46A2 GPR132 SLC35A4 CHRDL1
FOXM1 KRT39 CLNK NYX NIPAL2 VSIG2 NR0B1 SASH3 NGF RELL1 BTN2A2 CD68 THBS4 PTGER2 RHBG LRRC18 TFCP2L1 PAWR BATF3 CIMIP5 SCGB3A2 NR2F2 DPP4 OBP2B CSF3R
FZD3 CERCAM BLOC1S3 POFUT3 SERPINB4 SERPINB13 PAX3 MOV10 DHFR WNT3A ACAD10 LHX9 KIF16B GPR33 WDR38 CRYZL1 LYSMD4 MARCHF3 RAB8B PCDHB5 CLEC7A FBXO4 CYP21A2 XPO1 VWDE
NUPR1 TRIL ARHGEF26 TREM1 SMYD1 FGF7 SLC46A3 DCLRE1A MAS1 HACL2 OR56A3 PLB1 EFNA1 DNMT3L MMRN1 PTPDC1 DOCK5 ZNF467 LRIT1 SAP30BP KDM3A GALNT5 FAT4 ODAPH CYBA
OR1Q1 KLK5 PCDHB4 SLC14A2

Gene list: Medulla, motor related
